# asymmetric protein localization involved in cell fate determination (GO:0045167)

Organism: Caenorhabditis elegans
Source: WormEnrichr library Coexpression Predicted GO Biological Process 2018
Set type: genes predicted for the term from their co-expression with genes already linked to it

Genes (189):
jmjd-2, cdt-2, ntl-2.2, npp-9, hmp-2, meg-1, hcp-4, par-4, mel-28, srgp-1, wee-1.3, cand-1, ani-1, cgh-1, lin-13, zwl-1, scc-3, psme-4, npp-10, hcp-2, vab-1, clk-2, orc-1, mep-1, ccr-4,
ifet-1, nhl-2, age-1, dog-1, rpn-2, ced-9, ima-2, kin-18, F26F2.7, rcor-1, zyg-9, xpf-1, hcp-1, rsa-2, mig-5, mcd-1, phf-10, mdt-17, dhhc-8, zyg-11, lin-36, top-2, depd-5, npp-21, hat-1,
lem-4, emb-5, efa-6, apx-1, rga-3, pup-2, ints-1, taf-6.2, mex-1, mys-2, cyk-4, lin-38, puf-5, imb-3, rod-1, uba-1, gla-3, isw-1, kin-4, cye-1, npp-14, sinh-1, gex-3, scc-1, pole-1,
sel-5, fcd-2, nos-3, zif-1, K12D12.5, ect-2, meg-3, npp-3, cdc-48.1, scc-2, unc-40, set-9, cpg-1, tlk-1, dcap-2, apr-1, par-3, ssl-1, puf-6, mre-11, crml-1, snf-6, hsr-9, atm-1, sep-1,
ptr-2, oma-2, mtm-3, mrck-1, tpxl-1, fcho-1, smk-1, aka-1, plk-1, wnk-1, wve-1, rict-1, npp-8, set-16, eel-1, cmtr-1, ced-3, npp-7, meg-2, dhc-1, daf-18, apc-17, him-1, sur-2, sam-10,
snrp-200, xpc-1, athp-2, ubr-5, prp-8, mrp-7, unc-71, uba-2, gon-4, tim-1, mes-4, mex-5, lat-1, trr-1, smc-4, glp-1, daf-2, num-1, pigw-1, hcp-6, cpb-3, rnp-8, dpy-28, ama-1, rpn-1,
ulp-2, gon-14, klp-19, icp-1, smgl-2, rga-4, arid-1, npp-6, let-711, xpo-1, sqv-5, lex-1, dna-2, hrde-1, pqe-1, cyh-1, cbp-1, spr-5, dagl-2, rme-2, Y57A10A.31, gld-3, nmy-2, sup-17, taf-2,
cdk-2, tbc-20, sin-3, pgap-1, wago-4, msh-6, gld-4, let-765, lem-2, nos-1, mrp-4, gld-1, pold-1, C01F1.6
